Gene list: Cdc37
Organism: Homo sapiens
Source: Harmonizome dataset InterPro Predicted Protein Domain Annotations
Set type: protein domain
Association: protein-protein domain associations by sequence similarity to domain signatures
Measurement: association by computational motif search
cell division cycle 37. The protein encoded by this gene is highly similar to Cdc 37, a cell division cycle control protein of Sacchromyces cerevisiae. This protein is a molecular chaperone with specific function in cell signal transduction. It has been shown to form complex with Hsp90 and a variety of protein kinases including CDK4, CDK6, SRC, RAF-1, MOK, as well as eIF2 alpha kinases. It is thought to play a critical role in directing Hsp90 to its target kinases. [provided by RefSeq, Jul 2008] (NCBI Entrez Gene Database, 11140)
Link: https://www.ebi.ac.uk/interpro/entry/IPR004918

Genes (2):
- CDC37 (cell division cycle 37, HSP90 cochaperone)
- CDC37L1 (cell division cycle 37 like 1, HSP90 cochaperone)
